# Rgma

Organism: Mus musculus
Source: miEAA, miRTarBase mature

microRNAs (5):
mmu-miR-124-3p, mmu-miR-17-5p, mmu-miR-301b-3p, mmu-miR-541-5p, mmu-miR-758-3p
